Human immunodeficiency virus 2 nef protein
Homo sapiens, Enrichr library Virus-Host PPI P-HIPSTer 2020

Set type: human proteins that interact, or are predicted to interact, with a virus or viral protein
Resource: http://phipster.org/

Genes (105):
- ABI1 (abl interactor 1)
- ABI3 (ABI family member 3)
- ABL1 (ABL proto-oncogene 1, non-receptor tyrosine kinase)
- ABL2 (ABL proto-oncogene 2, non-receptor tyrosine kinase)
- ARHGAP32 (Rho GTPase activating protein 32)
- ARHGEF7 (Rho guanine nucleotide exchange factor 7)
- ASAP1 (ArfGAP with SH3 domain, ankyrin repeat and PH domain 1)
- ASAP2 (ArfGAP with SH3 domain, ankyrin repeat and PH domain 2)
- ATM (ATM serine/threonine kinase)
- BAG3 (BAG cochaperone 3)
- BCAR1 (BCAR1 scaffold protein, Cas family member)
- BTK (Bruton tyrosine kinase)
- CD2AP (CD2 associated protein)
- CDK2 (cyclin dependent kinase 2)
- CRK (CRK proto-oncogene, adaptor protein)
- CRKL (CRK like proto-oncogene, adaptor protein)
- CSK (C-terminal Src kinase)
- CSNK2A1 (casein kinase 2 alpha 1)
- CTTN (cortactin)
- DOCK1 (dedicator of cytokinesis 1)
- DOCK3 (dedicator of cytokinesis 3)
- EFS (embryonal Fyn-associated substrate)
- EPS8L1 (EPS8 signaling adaptor L1)
- FGR (FGR proto-oncogene, Src family tyrosine kinase)
- FUT8 (fucosyltransferase 8)
- FYB1 (FYN binding protein 1)
- FYN (FYN proto-oncogene, Src family tyrosine kinase)
- GRAP (GRB2 related adaptor protein)
- GRAP2 (GRB2 related adaptor protein 2)
- GRAPL (GRB2 related adaptor protein like)
- GRB2 (growth factor receptor bound protein 2)
- GSK3B (glycogen synthase kinase 3 beta)
- HCK (HCK proto-oncogene, Src family tyrosine kinase)
- HCLS1 (hematopoietic cell-specific Lyn substrate 1)
- ITGA4 (integrin subunit alpha 4)
- ITSN1 (intersectin 1)
- ITSN2 (intersectin 2)
- KALRN (kalirin RhoGEF kinase)
- LASP1 (LIM and SH3 protein 1)
- LCK (LCK proto-oncogene, Src family tyrosine kinase)
- LYN (LYN proto-oncogene, Src family tyrosine kinase)
- MAP3K11 (mitogen-activated protein kinase kinase kinase 11)
- MAP3K9 (mitogen-activated protein kinase kinase kinase 9)
- MCF2L (MCF.2 cell line derived transforming sequence like)
- MDM2 (MDM2 proto-oncogene)
- MIA2 (MIA SH3 domain ER export factor 2)
- MIA3 (MIA SH3 domain ER export factor 3)
- MNMIP1 (manchette microtubule inner protein 1)
- NCK1 (NCK adaptor protein 1)
- NCKIPSD (NCK interacting protein with SH3 domain)
- NEBL (nebulette)
- NEDD9 (neural precursor cell expressed, developmentally down-regulated 9)
- NMT1 (N-myristoyltransferase 1)
- NOXA1 (NADPH oxidase activator 1)
- NPM1 (nucleophosmin 1)
- OSTF1 (osteoclast stimulating factor 1)
- OTOR (otoraplin)
- PACSIN1 (protein kinase C and casein kinase substrate in neurons 1)
- PIK3R2 (phosphoinositide-3-kinase regulatory subunit 2)
- PLCG1 (phospholipase C gamma 1)
- PLEC (plectin)
- PPP1R13B (protein phosphatase 1 regulatory subunit 13B)
- Q66K37
- RASA1 (RAS p21 protein activator 1)
- RIMBP3 (RIMS binding protein 3)
- RIMBP3B (RIMS binding protein 3B)
- SFN (stratifin)
- SH3BP4 (SH3 domain binding protein 4)
- SH3D19 (SH3 domain containing 19)
- SH3GL1 (SH3 domain containing GRB2 like 1, endophilin A2)
- SH3GL2 (SH3 domain containing GRB2 like 2, endophilin A1)
- SH3GLB1 (SH3 domain containing GRB2 like, endophilin B1)
- SH3KBP1 (SH3 domain containing kinase binding protein 1)
- SH3PXD2A (SH3 and PX domains 2A)
- SH3RF1 (SH3 domain containing ring finger 1)
- SH3YL1 (SH3 and SYLF domain containing 1)
- SHANK2 (SH3 and multiple ankyrin repeat domains 2)
- SHANK3 (SH3 and multiple ankyrin repeat domains 3)
- SKAP1 (src kinase associated phosphoprotein 1)
- SKAP2 (src kinase associated phosphoprotein 2)
- SLA (Src like adaptor)
- SLA2 (Src like adaptor 2)
- SORBS1 (sorbin and SH3 domain containing 1)
- SORBS2 (sorbin and SH3 domain containing 2)
- SPATA13 (spermatogenesis associated 13)
- SPTAN1 (spectrin alpha, non-erythrocytic 1)
- SRC (SRC proto-oncogene, non-receptor tyrosine kinase)
- SRGAP3 (SLIT-ROBO Rho GTPase activating protein 3)
- STAC2 (SH3 and cysteine rich domain 2)
- STAT1 (signal transducer and activator of transcription 1)
- STAT3 (signal transducer and activator of transcription 3)
- TEC (tec protein tyrosine kinase)
- TERF1 (telomeric repeat binding factor 1)
- TERF2 (telomeric repeat binding factor 2)
- TNK1 (tyrosine kinase non receptor 1)
- TNK2 (tyrosine kinase non receptor 2)
- TP53BP2 (tumor protein p53 binding protein 2)
- VAV1 (vav guanine nucleotide exchange factor 1)
- YES1 (YES proto-oncogene 1, Src family tyrosine kinase)
- YWHAB (tyrosine 3-monooxygenase/tryptophan 5-monooxygenase activation protein beta)
- YWHAE (tyrosine 3-monooxygenase/tryptophan 5-monooxygenase activation protein epsilon)
- YWHAG (tyrosine 3-monooxygenase/tryptophan 5-monooxygenase activation protein gamma)
- YWHAH (tyrosine 3-monooxygenase/tryptophan 5-monooxygenase activation protein eta)
- YWHAQ (tyrosine 3-monooxygenase/tryptophan 5-monooxygenase activation protein theta)
- YWHAZ (tyrosine 3-monooxygenase/tryptophan 5-monooxygenase activation protein zeta)
